# dementia

Organism: Homo sapiens
Source: Rat Genome Database disease ontology annotations
Further genes annotated only to more specific terms: 624
Evidence codes: EXP inferred from experiment; IAGP association of genotype and phenotype; IDA direct assay; IEA electronic annotation; IEP expression pattern; IMP mutant phenotype; ISO sequence orthology; ISS sequence or structural similarity

A cognitive disorder resulting from a loss of brain function affecting memory, thinking, language, judgement and behavior.

Genes annotated directly (50):
- ADIPOQ (adiponectin, C1Q and collagen domain containing): IEP PMID:22213409
- APOA5 (apolipoprotein A5): IAGP from ClinVar
- APOE (apolipoprotein E): IEA from GAD PMID:15118671
- APP (amyloid beta precursor protein): EXP from CTD PMID:22300406; IAGP from ClinVar PMID:10097173
- ATP13A2 (ATPase cation transporting 13A2): IAGP from ClinVar PMID:25741868
- BACE1 (beta-secretase 1): treatment, ISO PMID:28683457
- BAX (BCL2 associated X, apoptosis regulator): treatment, ISO PMID:21473886
- BCHE (butyrylcholinesterase): IEP PMID:2953866
- BCL2 (BCL2 apoptosis regulator): treatment, ISO PMID:21473886
- CALHM2 (calcium homeostasis modulator family member 2): ISS from MouseDO
- CAPZB (capping actin protein of muscle Z-line subunit beta): ISO PMID:20545768
- CP (ceruloplasmin): EXP from CTD PMID:12572680
- CPT2 (carnitine palmitoyltransferase 2): IAGP from ClinVar PMID:10090476
- CSF1R (colony stimulating factor 1 receptor): IAGP from ClinVar PMID:25741868
- DNAJC5 (DnaJ heat shock protein family (Hsp40) member C5): IAGP from ClinVar PMID:25741868
- DNMT1 (DNA methyltransferase 1): EXP from CTD PMID:21532572
- DRD2 (dopamine receptor D2): ISO PMID:19500946
- E2F1 (E2F transcription factor 1): IEP PMID:11423103
- EGFR (epidermal growth factor receptor): IEP PMID:2354367
- ERCC4 (ERCC excision repair 4, endonuclease catalytic subunit): IAGP from ClinVar PMID:20221251
- GBA1 (glucosylceramidase beta 1): IAGP from ClinVar PMID:10079102
- GBE1 (1,4-alpha-glucan branching enzyme 1): IAGP from ClinVar PMID:25741868
- GRN (granulin precursor): EXP from CTD PMID:17436289 | onset, IAGP PMID:21220649
- GSR (glutathione-disulfide reductase): IEP PMID:19242659
- HGSNAT (heparan-alpha-glucosaminide N-acetyltransferase): IAGP from ClinVar PMID:25741868
- HMGCR (3-hydroxy-3-methylglutaryl-CoA reductase): IMP PMID:17640385
- IGF1R (insulin like growth factor 1 receptor): IAGP PMID:16983186
- LRP8 (LDL receptor related protein 8): IAGP PMID:17614163
- LRPAP1 (LDL receptor related protein associated protein 1): susceptibility, IAGP PMID:18721259
- MAP1A (microtubule associated protein 1A): IAGP from ClinVar
- MAPT (microtubule associated protein tau): EXP from CTD PMID:11889249; IAGP from ClinVar PMID:10202939; IAGP from ClinVar PMID:10514099 | disease progression, IAGP PMID:20930301
- MT-ND4 (mitochondrially encoded NADH dehydrogenase 4): IAGP from ClinVar PMID:28027978
- NGFR (nerve growth factor receptor): ISO PMID:8232919
- NOS2 (nitric oxide synthase 2): IDA PMID:10674474
- NOTCH4 (notch receptor 4): IAGP PMID:21297263
- NPY (neuropeptide Y): IEP PMID:2903567
- NRG1 (neuregulin 1): treatment, IDA PMID:21473886
- NUS1 (NUS1 dehydrodolichyl diphosphate synthase subunit): IAGP from ClinVar PMID:25741868
- PCSK1N (proprotein convertase subtilisin/kexin type 1 inhibitor): IEP PMID:14746899
- PLA2G7 (phospholipase A2 group VII): IEP PMID:16278861
- PON1 (paraoxonase 1): susceptibility, IAGP PMID:15016430
- PSEN1 (presenilin 1): IAGP from ClinVar PMID:10441572; IAGP from ClinVar PMID:16752394; IAGP from ClinVar PMID:25741868
- RPS6KA3 (ribosomal protein S6 kinase A3): IAGP from ClinVar PMID:25741868
- SLC25A24 (solute carrier family 25 member 24): IAGP from ClinVar PMID:25741868
- SLC6A3 (solute carrier family 6 member 3): EXP from CTD PMID:18579413
- SLC9A8 (solute carrier family 9 member A8): EXP from CTD PMID:19234771
- TREM2 (triggering receptor expressed on myeloid cells 2): EXP from CTD PMID:18546367
- TYROBP (transmembrane immune signaling adaptor TYROBP): IAGP from ClinVar PMID:17576681
- VCP (valosin containing protein): IAGP PMID:15034582
- VLDLR (very low density lipoprotein receptor): IAGP PMID:11342683

Identifier: DOID:1307
Synonyms: Amentia; amentias; dementias; familial dementia; familial dementias; senile paranoid dementia
Parent terms: is a cognitive disorder; is a Diseases of the Aged
Child terms with annotated genes: deafness-dystonia-optic neuronopathy syndrome (2); MAST syndrome (1); ITM2B-related cerebral amyloid angiopathy 2 (1); hereditary sensory neuropathy type 1E (1); Huntington's disease-like 2 (1); amyotrophic lateral sclerosis-parkinsonism/dementia complex 1 (1); Kohlschutter-Tonz syndrome (1); Alzheimer's disease (478); Creutzfeldt-Jakob disease (28); Lewy body dementia (39); Huntington's disease (149); Gerstmann-Straussler-Scheinker syndrome (1); vascular dementia (68); Frontotemporal Lobar Degeneration (57); AIDS Dementia Complex (11)
